# LLC_268, allen brain

Organism: Homo sapiens
Source: Human Reference Atlas ASCT+B tables
Organ: allen brain
References: Siletti, Kimberly et al. 2022. "Transcriptomic diversity of cell types across the adult human brain." bioRxiv. https://doi.org/10.1101/2022.10.12.511898; https://doi.org/10.1101/2022.10.12.511898

Gene markers (4):
- CHST9 (carbohydrate sulfotransferase 9)
- CMTM8 (CKLF like MARVEL transmembrane domain containing 8)
- EYA4 (EYA transcriptional coactivator and phosphatase 4)
- TACR1 (tachykinin receptor 1)

Located in: hippocampal gyrus (formation)
